# positive regulation of transcription initiation by RNA polymerase II

Organism: Xenopus tropicalis
Source: Gene Ontology annotations
Aspect: biological process
Evidence codes: IBA biological aspect of ancestor; IEA electronic annotation

Any process that increases the rate, frequency or extent of a process involved in starting transcription from an RNA polymerase II promoter.

Genes annotated directly (1):
- sub1 (SUB1 homolog, transcriptional regulator): acts upstream of or within, IEA

Genes annotated directly: involved in, IBA (4):
- med24 (mediator complex subunit 24)
- med18 (mediator complex subunit 18)
- paxip1 (PAX interacting protein 1)
- med16 (mediator complex subunit 16)

Further genes annotated to more specific terms (1):
psmc6

Identifier: GO:0060261
Synonyms: positive regulation of transcription initiation from RNA polymerase II promoter
Parent terms: is a positive regulation of transcription by RNA polymerase II; is a regulation of transcription initiation by RNA polymerase II; is a positive regulation of DNA-templated transcription initiation
Regulates: positively regulates transcription initiation at RNA polymerase II promoter
Child terms with annotated genes: positive regulation of RNA polymerase II transcription preinitiation complex assembly (1)
